# fructose 1,6-bisphosphate 1-phosphatase activity

Organism: Candida tropicalis MYA-3404
Source: Gene Ontology annotations
Aspect: molecular function
Evidence codes: IEA electronic annotation

Catalysis of the reaction: D-fructose 1,6-bisphosphate + H2O = D-fructose 6-phosphate + phosphate.

Genes annotated directly (1):
- FBP1 (fructose 1,6-bisphosphate 1-phosphatase): enables, IEA

Identifier: GO:0042132
Parent terms: is a sugar-phosphatase activity
